Disease: Brunet-Wagner neurodevelopmental syndrome
Species: Rattus norvegicus
Database: Alliance of Genome Resources disease annotations
Description: An autosomal recessive intellectual developmental disorder characterized by infantile hypotonia and severely impaired development affecting both motor and cognitive skills that has material basis in homozygous or compound heterozygous mutation in the RBL2 gene on chromosome 16q12.
Identifier: DOID:0061126
Synonyms: BRUWAG
Parent terms: is a autosomal recessive intellectual developmental disorder; is a syndrome; is a Muscle Hypotonia
Evidence codes: IEA electronic annotation

Associated genes (1):
- Rbl2 (RB transcriptional corepressor like 2): implicated via orthology, IEA based on RBL2 (Hsa)
